Organism: Rattus norvegicus
Source: Reactome, Enrichment Map gene sets
Note: members projected from human orthologs

Genes (3):
Sat1, Paox, Smox

Pathway: Interconversion of polyamines
Identifier: 10184401
